Sipunculus nudus: curated Gene Ontology annotations
Source: UniProt-GOA
Evidence codes: ISS sequence or structural similarity

protein-containing complex binding (molecular function, GO:0044877)
- H2B (Histone H2B): enables, ISS (has input NuA4 histone acetyltransferase complex)
